Cell type: Glomerular parietal epithelial cell, Kidney
Species: Homo sapiens
Database: CellMarker 2.0
Papers: Single-cell analysis reveals immune landscape in kidneys of patients with chronic transplant rejection. Theranostics 2020 (PMID 32754283)
Tissue: Kidney
Condition: normal

Marker genes (4):
- VCAM1 (vascular cell adhesion molecule 1): experiment (PMID 32754283)
- KRT8 (keratin 8): experiment (PMID 32754283)
- KRT18 (keratin 18): experiment (PMID 32754283)
- CD24 (CD24 molecule): experiment (PMID 32754283)
